Set: erythrocyte
Species: Homo sapiens
Database: Harmonizome dataset TISSUES Text-mining Tissue Protein Expression Evidence Scores
Description: Any of the hemoglobin-containing cells that carry oxygen to the tissues and are responsible for the red color of vertebrate blood. (BRENDA Tissue and Enzyme Source Ontology, BTO_0000424)
Set type: tissue
Association: protein-tissue associations from automated text-mining of biomedical literature
Measurement: association by text-mining

Genes (1446):
CRP, GPX1, GPX5, GPX4, SOD2, G6PD, ALB, SLC4A1, CAT, FTL, FTH1, EPB41, TF, GSR, ACHE, CR1, PKLR, GYPE, DNAH8, EPO, HBB, PIGA, ALAD, PKM, BCHE,
ANK1, CYGB, TFRC, MGAM, HP, TPMT, HPR, TKT, RHD, GOT1, RHCE, HBG2, CALM2, CALM3, CALM1, GOT2, CP, GYPA, INS, CD55, ALPP, ALPG, ALPL, SPTB, ADA,
ACKR1, SCN2A, HBA1, HBA2, CD79A, HK1, CD2, SLC4A3, CD59, HBD, PFKM, GALT, F2, GSTA2, GSTA3, GSTA1, CD36, GSTA4, SCARB2, SEC23B, EIF2S1, HBE1, CD34, UROD, HMBS,
CA2, SLC2A1, EPOR, DECR1, SCARB1, ABO, F3, HAMP, PNP, CA1, ACP3, GGT1, NT5E, HPRT1, GYPC, KEL, LGALS7, CYB5A, GPI, IL6, CSN1S1, ANXA5, ESD, GAPDH, FECH,
APRT, AKR1B1, DMTN, MTHFR, CD4, PGD, PLA2G1B, BPGM, CFI, PGK1, GLO1, UROS, INSR, GPX3, PDS5B, COMT, STOM, H2AC18, H2AC19, H2AC20, LYZ, LPO, ICAM1, TNF, RHAG,
CD47, C3, HBS1L, NAAA, SERPINC1, VWF, ATP11A, KRT83, EGOT, FYB1, EIF2AK1, EIF4B, SP6, IL3, IL2, GALK1, KLF1, GET1, MPO, FCGR1A, THPO, FN3K, CFP, ICAM4, HSP90AA1,
PGM1, TPI1, PTGDR, ITPA, GSS, PEPD, BCAM, MB, PRF1, DNM2, BCL11A, AHSP, CYB5R3, SELP, SPTA1, TNFRSF1B, CSF2, EEF2, EIF5, AQP1, ACP1, TSPO, ACE, F8, GSTM2,
B2M, PTH, RET, XK, LTF, PRDX2, APOB, HSPA4, PGM2, CFH, CSF3, EIF2S2, PRPS1, SHE, AMPD3, ADCY4, SORD, FN1, RNASEH2A, C8B, REN, F7, VCAM1, ACYP1, CAST,
PRPS2, ADCY9, THY1, ADCY7, CD58, CD19, IL1B, ANK2, CYB5R5, HFE, ACYP2, EIF4E, ADD2, GLB1, APEH, ADCY5, ALAS2, FN3KRP, GSTT4, TPM1, GSTT1, ADK, CYB5R4, ITGAM, MCF2,
ADCY1, ADCY3, TG, CYB5R1, PCMT1, FKBP4, CYB5R2, CA5A, HPX, PPBP, ADCY2, DNAJB1, PIK3C2A, TTR, KRT84, SELE, ADCY10, ALAS1, CPOX, APOA1, AHCY, ART4, FADS1, EIF4G1, LDHA,
GGT2P, TRIM37, JAK2, ADCY6, ADCY8, ITGA2B, LCAT, FCGR2A, SIRPA, HLA-A, SAA1, GSTM1, PLAT, EIF1AX, LDHB, FADS2, MMP3, HAGH, HLA-C, TMOD1, HMOX1, SRC, F5, IL2RA, CA3,
BLVRB, CA6, VPS13A, NOS3, C1S, PON1, OAT, ADSL, IMMT, PRTN3, DLL1, AK1, C2, IGF1, B4GALNT2, PDXK, PROS1, EPB41L2, EIF1AY, CA8, ALDH1B1, EPB41L1, GCG, COG2, SYK,
DHFR, GATA1, CXCL8, CD5, LGALS1, GUSB, SNHG12, PAPSS1, PLG, MDH1, LOX, THBD, SLC14A1, MNT, ELANE, LATS1, MMD, CA5B, CA7, NAGA, PF4, H2AC8, H2AC4, UBE2S, TMPRSS6,
LAP3, IGHV3-30, MDH2, HAS1, CFB, POMC, SEMA7A, C5AR1, MEFV, B3GALNT1, MYB, SLC40A1, RHBG, PTBP1, CD46, UBE2O, H2AC14, H2AC7, H2AC12, H2AJ, MACROH2A2, ADAMTS13, H2AC17, H2AB1, H2AB2,
H2AZ2, EPB42, H2AC11, RHCG, FBL, BSG, UBE2K, TST, NR3C1, PPA1, HBZ, HSPA8, IL10, KCNN4, ITGA2, KITLG, B3GAT1, SERPINB6, MACROH2A1, IL1RN, CA14, GGCT, ALDH2, LDHC, GALE,
PRPS1L1, ALDH3A2, RPS19, PGAM1, UBE2H, SLC11A2, GATA2, ASRGL1, FBLL1, LPA, ANXA7, ADD1, HMGB2, RRBP1, CNDP2, CCR5, GPR15, GNA15, PANX1, FABP9, GNA11, AMPD2, SELENOS, ODC1, FCGR3A,
CDIPT, FLAD1, C4A, RPS24, PGAM2, ZFPM1, TBK1, GNAS, H1-1, UMPS, EEF1A1, CTSC, PYGB, LDHAL6B, PYGL, CD33, IFNA1, PYGM, PRSS21, ADPRH, MRAP, MPST, PARP1, CD163, CDSN,
DMRTA1, CCL2, SELL, CHPF, CD44, MPL, NT5C3A, PNMA1, KNG1, PRODH, ACTG1, CA12, H1-5, CTSD, CD38, MLX, DNTT, LDHAL6A, RPL10AP3, PPID, NDUFAB1, RPL11, H1-4, SLC2A2, GUK1,
BGLAP, PRRC2A, CTSE, H2BC7, H2BC4, MTR, CASP3, OTC, CR2, RPS17, H2BC26, TADA1, H2BC18, H2BC9, CA4, H2BC5, TAL1, TP53, H2BC1, TXN, PTS, SERPINA4, FUT2, ALOX15, PGM2L1,
CSNK2A1, MBTPS1, DHCR24, NCAM1, ACTB, CA13, MBL2, ENGASE, COMP, SPR, IL1A, APOE, RPAP3, HLA-DRB1, GP2, MGAT4C, PABPC1, TPP2, DNASE1, PGF, RNASE1, HBG1, FLT3, TCN2, LBR,
PLA2G2A, LEP, CTSA, H4C3, H4C2, H4C1, H4C6, H4C5, H4C4, H4C12, H4C11, H4C9, H4C8, H4C15, H4C14, H4C13, H4C16, LMAN1, IL4, IL11, DAND5, RPL35A, IDH3A, C9, FLOT2,
GCLC, UGT1A1, AMPD1, SPPL3, PTPRC, FUT4, TFR2, GBA1, CD68, IGHV4-39, SAG, BLOC1S6, PRDX5, ABCC1, ITGA4, ALDH1A1, CYCS, OR51B5, HJV, FANCB, CTRL, ITGB3, SNORA29, AFP, CBLIF,
TAP1, EDN1, GPAM, SLC17A5, NDUFA5, APCS, PCLAF, GGH, PHB2, UBE2D2, MAEA, H3-7, MFGE8, NPPA, RETREG1, EIF4H, IRF6, ERVW-1, GC, H3-3B, H3-3A, SERPINA2, LYN, TSKU, AVP,
CDAN1, EPGN, TGFB1, ERMAP, C1R, IDH2, TALDO1, ALDOA, SRGN, ADRB2, DHRS2, OR10A4, BBS1, TGM1, AHSG, GPT, SERPING1, CA9, RARS1, SLC14A2, CALD1, HM13, CSNK2B, HLA-B, ALOX5,
NPRL3, CYP2B6, FLOT1, GMPS, VEGFA, RPL5, IDH3G, CYP2E1, PNPLA6, ALLC, ALDOC, SLC25A20, SMUG1, NAPRT, NFE2, NSL1, QDPR, ARL6IP5, IDE, AGO1, LIAS, ALDOB, CR1L, PLA2G10, SRI,
EZR, OGT, GFUS, GNPAT, OSGEP, BTNL2, MSMB, ATP12A, OTOA, SHPK, ATP4A, PGM3, DEFB128, GLS2, CDC37, ACP2, EEF2K, ADO, TYRL, NME3, VARS1, UNG, PGP, IDH3B, SERPINE1,
GDF15, HIF1A, ITGAL, CD40LG, CILK1, CCS, EMP2, CFHR1, OMD, SLC6A7, CAMP, PLA2G7, TIMP1, SPTBN1, KLHL27, CEACAM8, PEX10, ITPRID2, MTRR, HMGA2, RHO, CYLD, FAM234A, PPP1R2, GPT2,
ADRB1, CKMT1A, PAH, SLC29A1, H1-0, SCP2, UGT1A6, SAA2, HNMT, TSFM, PHKA2, TYR, MACO1, MN1, F9, PER1, FOLR1, LALBA, RNPEP, MCM8, PIGG, USP5, EIF5A, ELF2, AKT1,
NME4, MUC5B, CS, HPGDS, COL1A2, SULT2A1, CFTR, CKMT2, G6PC1, UBA1, CAPN2, PROM1, IGFBP3, TKFC, MGP, FCGR2B, TRIM21, STIP1, SEBOX, RHOBTB2, CALR, CPB2, NONO, RPL10A, DMGDH,
HRAS, HMGB3, CXCL1, SLC26A8, SLC19A2, NME2, PYCR1, MIF, NBPF10, RNH1, SLC12A6, AQP3, FUT1, PTPN11, ABCC4, TUBA1A, EDNRA, DBH, CD22, KHDRBS3, CKMT1B, LCK, FOLR2, TARS2, COX5A,
APOH, OR1L3, PPOX, CST3, TYMS, GBA2, STAG1, MAF, RNASEL, OR10K1, CRAT, MIPEP, PSMD4, HOPX, BCL2L1, GFI1B, AP2M1, RBMS2, GFER, FOXG1, HBM, TES, PYCR2, PAK2, SLC25A37,
TNFSF13B, XG, THRA, NAALAD2, RDX, MCCC1, GSN, KMT2A, TAT, PYCR3, GMPR2, LGALS13, EEF1A1P6, ICMT, DCPS, YJU2B, SLC10A2, RFC1, LCN2, DEFB118, MST1R, PTGS2, GUCY2C, MMP9, NPR1,
IL6R, NT5C2, F12, NMNAT3, RPIA, MNS1, F2R, ATP2B4, SUCLG1, SSB, CTSB, CSN3, CD7, IL17A, SULT1A4, OPLAH, ENO2, THBS1, F10, MMP1, MGARP, QTRT1, PUDP, CLEC7A, FADS3,
GPR176, TAAR8, DNAJA1, BTC, FAH, TOP1, AK2, PSMA7, SERPINF2, ADD3, CSN2, HNRNPK, SMPD2, PNPO, PEX14, ALOX12, CHL1, RPE, EIF4A2, OAZ1, SARS1, PDE5A, LCA10, STEAP3, IFNG,
CHKA, SAMHD1, NANP, ATP1A1, HSPD1, CMC2, ART1, ASL, IL5, FCGR3B, IFT122, AHR, TPO, SCD, TNFRSF11B, MUC21, CD9, SLC25A28, MIP, PCBP2, CYP4V2, PRDX1, TPT1, H1-3, RPS26,
DHODH, MBP, MMUT, MYLK, SPECC1, CALCA, LAMA5, SST, SIGLEC14, SLC16A7, SHMT2, FBXL20, SOX6, TANC2, CKB, ARL5A, MAPT, PTPRD, RPS6, A4GALT, IGHV4-34, SYNM, PTPN12, AMD1, CAPN1,
SERPINA1, TSPAN17, LTA4H, NELFE, TCN1, CD63, MTAP, GRB2, HK3, VASP, LPL, GPR156, PGLS, CD52, KL, CD8B, POLR3GL, FGD1, VCL, PPT1, RPS10, JMJD6, PAOX, GNB3, RPS27A,
LIN37, SLC16A3, PLAA, GCNT2, ATP5MJ, CBS, YRDC, QTRT2, CENPV, ASB16, CD48, ARID1B, PPIG, TGM4, CD99, SYCN, SLC11A1, GPLD1, GSTP1, EIF5B, GOT1L1, NUDT5, IMPA1, TXNL4B, CSH2,
MNX1, CD177, SHB, PPP1R8, HRC, CKM, ART3, LINS1, TERF2, ANG, GALK2, PI3, SYN1, CENPQ, IFNB1, RBSN, HLA-E, TREM1, SLC19A1, PPP1R12A, LCN6, BNIP3L, GH1, MGAT5, NQO1,
PER2, CD80, CD1E, SLC12A4, ELN, HEPH, UBB, TNNT2, PTPA, SLC16A4, LST1, ASPN, ERAS, LMO2, ATP1A4, SPI1, NAA50, IL18, ENTPD2, NOS2, IL33, NPTN, ESAM, CTSS, LARS1,
CPAMD8, FOLH1, FOXO3, MYO15B, TGM2, HGS, ACO1, S100A12, BAX, PLEK, RUNX1, PDCL3, SLC26A7, SH2D3C, SMPD1, PCTP, UBC, ASB14, F13A1, PLS1, EGLN1, TAC1, GCLM, CAPNS1, PSMB4,
RAPGEF1, PFKL, ACAA1, MPI, CD6, TLCD4, FBXO17, DPT, TSPYL1, BCR, CXCL12, STOML2, AOX1, ACAA2, TUBGCP3, ATP2B2, PIEZO1, SHMT1, CANX, CADM1, SLC25A17, PTH1R, ABCB7, SPNS2, DENND2B,
SHD, APOA2, ACER1, ANGPT2, GCK, CLU, PIR, CACNA1B, RGMA, MSN, ABCB6, ZNF197, CCL3, IFNA2, SERPINB1, MPIG6B, TMPO, PTPN3, LRP5, PHC3, ZNF17, GMPR, TRIAP1, GLS, CCR3,
TDO2, LBP, FUT3, PIDD1, SGPL1, SNRNP40, ATP8A1, SALL1, POLQ, PRH2, CLPS, ELP6, XDH, TMEM259, CNOT2, GAN, CYP1A1, REL, RD3, FGR, UNC119B, ARHGEF3, PAFAH1B3, PAFAH1B2, SLC16A1,
NR3C2, ADH1B, PTER, HK2, OR6C2, KCTD6, CSH1, HRG, SCAND1, ATIC, NDUFB9, AGL, EPB41L4A, SUCLG2, EIF2AK2, ICA1, PTGIR, ADORA2B, MAOB, TYMP, CCR2, RNASE3, MON1A, BBS2, AMY2A,
NEU3, GP1BA, POR, LGALS3, PRL, TNNI3, CYBRD1, RETN, ACSL6, RDH11, SERPINA6, SIAE, IGHG4, HSPG2, TBP, FLT1, TRH, GRIK4, DDX21, RUSC2, FCER2, SERPINA7, SUOX, HAND2, PRH1,
LMNB2, DNASE2, PALLD, CD24, CXCL16, LRSAM1, ABCB10, ITGB2, PROK2, ATP5F1E, ABCC3, CTH, SLC12A7, ECI1, TCEA1, HOOK3, NXT1, ABCD3, PEX1, JRK, PEX3, CXCR6, CTDSPL2, SLC9A1, TCHP,
SCAND3, TTC27, SUDS3, PHF20L1, DBR1, GALNT13, PALMD, PGBD1, EIF1, QKI, RAP2A, CCT8, COMMD7, MPP1, PEX26, SLC18A2, QARS, PEX6, SH3BGRL2, PEX2, OAZ2, TRIM58, SIVA1, DNAJA2, HSPBP1,
SH2D3A, UBE2A, UQCRFS1, UBE2D4, GASK1B, MMP20, TANC1, TMOD4, NARF, GALNT15, UBE2G1, SCAND2P, IVL, TREX1, UBE2E1, UBE2T, CMAS, PBXIP1, PISD, AHSA1, ATP2B1, TARS1, UBE2E3, CPSF6, BATF,
AARS1, TRHDE, CHRNA10, CCT5, DNMT3B, PEX12, FKBP5, EIF3G, B3GNT3, TDRD6, PEX16, COX6CP4, PEX13, EEFSEC, CLEC2A, AMELY, APOL1, AMELX, SERPIND1, CRYL1, SMARCB1, XPO7, HIVEP3, CCR1, HBQ1,
UBE2G2, PIP5KL1, KMT5B, TBCD, PALM, EXOSC4, SMG6, UBE2L3, UBE2E2, TTN, TGFBR3, CDC34, POLDIP3, FMR1, CUL3, PIP5K1A, MARVELD3, YBX1, CUL2, ATG7, TERT, NLRP4, PLA2G15, RAP2C, SPMAP2,
CTDSP2, EIF2AK4, HNRNPC, CRLS1, RIN3, ACAP1, IL17RE, SECISBP2, FDX1, PRMT5, IGKV1D-42, CCNB2, METAP1, MAEL, GTPBP6, PGR, PIP5K1B, PIP5K1C, CACNB4, NFE2L2, UBE2I, COL2A1, GLTP, IL17RD, UGT2B7,
THRB, ABTB1, UBE3A, KNTC1, TWF2, BRWD1, MSTO1, ESCO2, CACNB2, KAT6A, LUC7L3, SEC24B, GPANK1, ABCB8, AKR1C2, SARNP, MMS19, FXYD2, CYP2A13, ALOX15B, UBE2C, PLEKHG5, FH, SALL2, VWCE,
RALB, ZNF79, DPPA2, HARS1, BHMT2, CLEC11A, EMC3, ODAM, EIF2B5, ALK, GNAI1, RSF1, UCHL3, HNRNPDL, CRYGS, AMTN, ANXA6, EXOSC8, RNASET2, SEPTIN1, ZDHHC23, RPS25, ABCD2, TUFM, ENAM,
RIPK4, TMEM53, KRT19, NOP10, PPT2, CRYAA, OLR1, CCR8, ZHX2, CHRNE, RPL14, CCNH, SPEN, PRSS58, AMBN, SSR1, DYRK3, KCNN1, MIB2, UBE2N, AADACL3, CRYGB, EXOC6, UBR5, PIH2,
SON, CCT6A, RBM15, PHIP, ABCE1, LSS, DCP2, ADORA2A, PTPN1, CLNS1A, EIF4A3, SNRPA, EMP1, AGXT, ANXA4, TFE3, OSTN, PDE7B, HDAC9, LIG1, RALA, CSDE1, UBE2M, RNF31, AP1M2,
KDM1A, MAGEE1, EIF2B2, RTN3, PLEKHM3, UBA3, PLEKHN1, NTPCR, GPHB5, CAVIN2, ARHGAP4, RIC8A, ATG5, UNC45B, PAIP2, ARAP2, RASA3, ROCK2, CPS1, NOTO, MKNK2, GSTO2, NCOA2, PNPT1, CRYGC,
BMP6, SEC23A, EARS2, NFYB, NHP2, FAM3B, EIF4EBP1, MIR26B, CARM1, PDE4D, KCNN3, DLST, SSPN, CMPK1, EXOC5, PRSS1, HCCAT5, DDX19B, SMTNL1, SAMM50, RAD23A
